Organism: Homo sapiens
Source: Enrichr
Each entry lists genes associated with a disease.

Bilateral renal agenesis dominant type: EYA1, KITLG, KIT, SIX5, SIX1
Bile acid synthesis defect congenital 1: TES, HSD3B7, TJP2, GAN, AKR1D1, ITCH, VIP
Bile acid synthesis defect congenital 2: TJP2, GAN, AKR1D1, ITCH, VIP
Bile acid synthesis defect congenital 4: TJP2, CYP27A1, GAN, AKR1D1, ITCH, VIP
Bjornstad syndrome: GJB3, GJB2, GJB6, MFN2, BCS1L, LAT
Blue diaper syndrome: ENDOU, LAT2, PCSK1, SLC7A8, G6PD, CTNS, SLC16A10
Brachydactyly anonychia: GAL, WNT7A, SOX9, RBBP8, SOX10
Brody myopathy: ACD, CA2, RYR1, ATP2A3, ATP2A2, ATP2A1, BEST1
Burn-Mckeown syndrome: EIF4A3, SNRPN, SF3B4, SNRPF, TXNL4A, SNRPB, EFTUD2
Burning mouth syndrome type 3: SCN9A, CNR2, HBA1, NAV1, TRPV1, NUMB
Buschke Lowenstein tumor: SPINK5, FES, GCA, ASL, ITCH, MANEA
Bustos Simosa Pinto Cisternas syndrome: COIL, NECTIN1, GRHL2, HOXC13, KRT85, KRT74, TP63
CDG syndrome type 4: GAL, GALE, SRD5A3, MPI, PMM2, SRD5A2, ERG, DOLK
CMV antenatal infection: CD4, KIT, BAD, PIP, HP, TNC, AFP
CODAS syndrome: HSPA9, MT-CO2, AIFM1, SIL1, LONP1
Calvarial hyperostosis: TGFB1, HPGD, COX4I2, SLCO2A1, COX4I1, LRP5
Camptodactyly arthropathy coxa vara pericarditis syndrome: PRG4, SPP1, MKI67, CD68, MIB1
Cardiac valvular dysplasia X-linked: SMAD3, SMAD2, TG, TPH1, FLNA, PLD1, SLC6A4
Cardiomyopathy dilated with woolly hair and keratoderma: RYR2, DSP, TGFB3, JUP, PKP2, DSG2, TMEM43, DSC2
Carnevale syndrome: COLEC11, C1R, MASP1, C1S, SRI, C2, C3
Cataract microphthalmia and nystagmus: RET, WT1, POLE, FAS, PAX6, MCC, MLN
Cataract microphthalmia septal defect: RET, HDAC1, BCL6, FOXH1, OTC, BCOR, ESR1, PITX2
Cerebral dysgenesis neuropathy ichthyosis and palmoplantar keratoderma syndrome: NSF, EBP, NEK3, VPS25, SQSTM1, SNAP29, CFP
Cerebral sarcoma: DICER1, DROSHA, PTEN, MBP, TP53, MDM2, CD99
Cerebral sclerosis similar to Pelizaeus-Merzbacher disease: ABR, MAG, PLP1, GLA, MBP, XG
Chiari-Frommel syndrome: POMC, PIP, STH, SRI, TRH, PRL, TARS1, LAT
Chilaiditi syndrome: RET, BCR, POMC, PRKN, BORA, BAD, SRI, DMD
Chondrocalcinosis 2: BAD, MAL, PIP, ANKH, RUNX2
Chondrocalcinosis due to apatite crystal deposition: COL2A1, POLE, ANKH, ALPL, AFP, NODAL
Chromosome 1 monosomy 1q4: TG, SHH, RRM1, AKT3, MYC, KLHL27, IGF2, DISP1
Chromosome 10q partial trisomy: CHIA, WNT8B, PTEN, LZTS2, NFKB2
Chromosome 13 ring: RB1, ARHGEF1, MCF2L, FMR1, RHO, AFP, UPF3A
Chromosome 14q proximal duplication: RTL1, KANK1, FOXG1, DOCK8, DMRT1, VLDLR, DLK1
Chromosome 15 ring: TM2D3, NF1, SNRPA1, PCSK6, FBN1, IGF1R
Chromosome 16 trisomy 16p: STS, RP1, PTER, CHSY1, INS, IGF1R
Chromosome 18 ring: MC2R, ROCK1, ESCO1, MC5R, METTL4, GATA6, RBBP8, SHOX
Chromosome 18 tetrasomy 18p: TGIF1, KIT, PTER, SMCHD1, TCF4, LPIN2, BUB1
Chromosome 19 trisomy 19q: NR4A3, SALL4, CHN1, KIF21A, HOXA1, USF2
Chromosome 19q13.11 deletion syndrome: WT1, RPS19, UBA2, WTIP, WRNIP1, PEPD, ZNF302
Chromosome 22 mosaic monosomy: SMO, PIK3CA, TRAF7, AKT1, NF2, KLF4

Collection: Rare Diseases AutoRIF Gene Lists
